Disease: Megaconial Myopathies
Species: Homo sapiens
Database: DisGeNET, curated associations
UMLS: C0162668
Class: Disease or Syndrome

Associated genes (9):
- IL1A (interleukin 1 alpha): score 0.30; CTD; 1 papers
- IL1B (interleukin 1 beta): score 0.30; CTD; 1 papers
- IL6 (interleukin 6): score 0.30; CTD; 1 papers
- MT-TW (mitochondrially encoded tRNA tryptophan): score 0.30; CTD; 0 papers
- TNF (tumor necrosis factor): score 0.30; CTD; 1 papers
- VDAC1 (voltage dependent anion channel 1): score 0.30; CTD; 1 papers
- RRM2B (ribonucleotide reductase regulatory TP53 inducible subunit M2B): score 0.30; CTD; 2 papers
- CAMKMT (calmodulin-lysine N-methyltransferase): score 0.30; CTD; 1 papers
- FDX2 (ferredoxin 2): score 0.30; CTD; 0 papers
